Malignant neoplasm of anus
Homo sapiens, DisGeNET, all sources

UMLS: C0153446
Class: Neoplastic Process

Score below 0.1, mostly text-mined (34):
PIK3CA, SMUG1, EGFR, PIK3CB, PIK3CD, PIK3CG, TP53, CDKN2A, BRAF, CEACAM5, ELF3, FHIT, MTOR, GSTM1, GSTM2, IDO1, KRAS, LIPA, MRE11, NTRK1, CCL4, SPRR2A, CCL4L2, ARC, CD274,
PPP1R2C, AZIN2, ZNF582, GADL1, NDUFS7, CCL4L1, MIR155, MIR20A, H3P10
